Curated Gene Ontology annotations of one organism
Evidence codes: IMP mutant phenotype

negative regulation of DNA-templated transcription (biological process, GO:0045892)
- amrZ (Transcription factor AmrZ): involved in, IMP PMID:24670089

Organism: Pseudomonas ogarae
